Organism: Mus musculus
Source: Enrichr library Allen Brain Atlas
Set type: genes expressed above or below the brain average in a brain structure
Resource: http://www.brain-map.org/

Up-regulated or higher (301):
Elmo1 Ldhc Cdcp2 Or51i1 Zfp30 Pcsk9 Pex13 Tmcc2 Areg Sgca Hycc1 Sh3bp1 Cdk15 Mocs3 Agmat Wdr72 Caskin2 Awat2 Mme Cd200r1 Tmem213 Kat2b Glra4 Fgd6 Csrp2
Brix1 Gabrp Tmem150b Kcnrg Kcnq4 Klhl24 Lipm Dnmt3l Agps C19ORF81 Tgm1 Lrriq4 Sall1 Snrnp35 Crp Macrod1 Nipbl Ldlrap1 Bud23 Galk1 Ccrl2 Mylk Neurog1 Dis3 Qtrt2
Gpsm1 Samd3 Nrg4 Nol12 Ube3d Oaz2 Cyb5d1 OR7C1 Litaf Etaa1 Dpm3 Spp1 Barhl1 Usp25 Dnai7 Vwa1 APOBEC3B Echs1 Rprd2 Nutf2 KIAA0586 Gdf3 Smad2 Emg1 Krt25
Slamf7 Rnase4 Gtsf1l Ly6g6d Kcnj16 Acoxl G6pc2 Mrps22 Katnip Plin5 Rdh14 Csf2ra Hsd17b2 Mettl13 S100b Pomt1 Mogs Pkmyt1 Rnase13 Kash5 Lmo1 Ufd1 Wdr41 Nkd1 Dgkk
Kctd15 Pfn3 Dlgap5 Wdr5b Col13a1 Rabl3 Stk24 Slc7a10 Cfb Ccr3 Tsen2 Matn1 Pcolce2 Gnmt Nudt7 Tigd3 Spdya P2ry2 Det1 Gfap Tbc1d2 Icam4 Vill Fstl1 Fanci
Plaat3 Rbl1 Rnd3 Lrrc14b Tsks Mtrr Cripto Tead4 Apoh Hmg20b Bcl7b Dtx3l Hspb2 Vezf1 Cdc42ep1 Isg15 Gxylt1 Hfe Topbp1 Spsb2 Adh7 Grhpr Ankrd33 Abca2 Lap3
Higd1a Slc35c1 Anln Rarres1 Or4b1 Ninj2 Itpkb Cbr1 Mak16 Il1rl1 Lama5 Mthfd2 Casp14 Zscan21 Nr1h3 Il23a Zmat5 Erich1 Ppl Phospho1 Mab21l1 Mettl14 Tubb4a Rab8a Rag2
Fes Snx20 Tmem215 Cisd2 Adam28 TPD52L3 Lck Bdkrb1 Gdf2 C14ORF105 Lipa Hibch Gsr Klhdc9 Rassf6 C3ORF30 Pnpla2 Ddx51 Tmprss5 Arhgef18 Grap Btn1a1 Als2cl Prss23 Carns1
Pip Flnc Dppa4 Gfra4 Gjb1 Ino80d Syt15 Clpb Tmem219 Golt1a Nek5 Pglyrp2 Tnni3 SERPINB1 Egf ZNF449 Cdv3 Xkr6 Gcgr Fchsd1 Slc29a2 Zfand2a Abca6 Cep290 Slc7a2
Alppl2 Vwce Styxl1 Smurf1 Tmem125 Dnajc24 Tcf15 Popdc3 Mpv17l2 Lyzl4 Fkbp11 Tcirg1 B3gnt7 Reg3a Cdca7 Ace2 Tmem207 Lsm4 Mutyh MS4A6A Zfp800 Sowahd Wee2 Adamtsl5 Gstm4
Vangl2 Kdm2b Aqp9 OR8H1 Antxr2 Zfp263 Kcnj14 Kcnh6 Slc4a9 Gfpt2 Dmrt3 Scn3a Pmp22 Itgb5 Adamts7 C11ORF52 Kcne4 LOC390937 Oma1 Traf1 Dhdh Enpp6 Stat2 Sfrp2 St6galnac1
Rnaseh2a Fbxo32 Upf3b Tsfm Top2a Tsen15 Mbtd1 Syk Slc2a5 Tlr6 Mrpl12 Fbxl18 Cpvl Cidea DYNLT1 Ccnb1 Bpifb1 Tnnt1 Nedd9 Prrt4 Prelid3b Rnaseh2c Accs Parvg Iapp
Ttn

Down-regulated or lower (300):
1700024G13Rik, Aass, Abhd15, Acmsd, Acp3, Acss1, Acvr2b, Adam32, Adamtsl1, Adsl, Ajap1, Alg6, Alox12, Amn1, Ampd1, Ankrd34a, Ankrd46, Ankrd52, Ankrd6, Ap1s3, Ap3b1, Arglu1, Arl13a, Arl4a, Armc10,
Astn1, Atxn7l1, Avpr1a, Awat1, Bcl3, Bhlhe23, Bin3, C11ORF96, C12ORF57, C12ORF60, C17ORF67, C1ORF95, C1qtnf6, C1QTNF9B, C2ORF44, C9ORF40, Cbfb, Cbr4, Ccdc138, Ccdc47, Ccdc89, Ccdc90b, Cd300lf, Cdk5, Cdk5rap3,
Cfp, Chaf1b, Clcn1, Cldn22, Clec4g, Cnot10, Cnst, Cntnap3, Col4a1, Cpne7, Cpsf6, Crip3, Crtc3, Cybb, Cyld, CYP2C18, Dclre1a, Dctn4, Deup1, Dipk1c, Dpep2, Dph3, Dpy19l3, Dscam, Dtl,
Dtx1, Dtx2, Dus4l, Dusp2, Dync2li1, Dzip3, Elf1, Epha6, Ephx3, Eps8l2, Erbin, Evx2, Fam124a, Fam161a, Fam53c, Fam81b, Fbxl19, Fcgbp, Fer1l5, Fgd5, Fgf13, Flrt3, Foxc1, Foxf2, Foxn2,
Fsd1l, Fshr, Fsip1, Fstl4, Fuca1, Fxyd7, Gabrb1, Gabrg3, Gas2l1, Gas2l3, Ghdc, Gnai2, Gnrhr, Gpr20, Gpr3, Gpr33, Gpr55, Grem2, Gria1, H2ac15, Hexa, Hfm1, Hmgb4, Hnrnpr, Hpcal4,
Hps1, Hpse2, Ica1l, Igf2r, Igsf5, Il10ra, Il18rap, Il7r, INS, Ipo5, Iqcg, Itch, Kat2a, Kbtbd12, Kcna4, Kcng3, Kcnk7, Kctd20, Kdm6a, Kl, Klf6, Kremen1, Krt32, Krt84, Krtcap3,
Kynu, Lama4, Lamp3, Lax1, Lep, Lfng, Lmtk3, LOC102288414, Lrtm1, Ltbp1, Ltbp2, Ly6g5b, Man1b1, Map3k5, Marchf9, Marveld1, Mdm4, Mier2, Mixl1, Mpp7, Mro, Msx1, Mtch1, Myl1, Myo1e,
Myo1h, Nacc1, Nags, Nell2, Ngrn, Nlgn1, Nln, Nmral1, Nr2f2, Nrarp, Nus1, Or10a2, Or2t6, Or8d4, Osmr, Osr2, Palm3, Park7, Pcdha6, Pcdhga3, Pcdhgb4, Pcdhgc4, Pdx1, Pex7, Phactr2,
Pheta2, Pjvk, Plekhh2, Pnma3, Polq, Ppp1r11, Ppy, Prelid2, Prex1, Prg2, Prkg2, Prpsap2, Psmd8, Psme1, Psme3ip1, Rabgap1, Rbm44, Rcn1, Recql4, REG1B, Rfx6, Rgn, Rhbg, Rnf215, Rprm,
Rpusd3, Rras2, Rrp15, Rybp, Samd5, Sar1a, Scml4, Sec14l3, Sema3g, Sema6c, Septin5, Serac1, Sergef, Setx, Shisa2, Sla2, Slamf1, Slc12a1, Slc12a4, Slc16a5, Slc35d1, Slc35f1, Slc39a1, Slc46a2, Slc5a12,
SLCO6A1, Slurp1, Smagp, Smtnl2, Snrnp40, Snta1, Snx31, Snx33, Spg21, Spink8, Spint2, Sra1, Srek1, Stag3, STRA13, Surf6, Susd4, Sycp1, Tbc1d1, Tbc1d25, Tceanc, Tcf20, Tdo2, Terb1, Tet2,
Tex11, Tmem139, Tmem190, Tmem47, Tnnt2, Tollip, Tssc4, Ttll6, Uchl5, Ucp1, Uhrf2, Usp42, Utp15, Utp18, Xrra1, Ypel1, Zdhhc16, Zfp28, Zfp341, Zfp488, Zfp608, Zfp667, Zmym3, ZNF688, ZNF7

Gene list: r3 part of ventral lateral lemniscal nucleus
